Organism: Homo sapiens
Source: Enrichr library Virus-Host PPI P-HIPSTer 2020
Set type: human proteins that interact, or are predicted to interact, with a virus or viral protein
Resource: http://phipster.org/

Genes (30):
TARS1 IGF2BP1 MSN RB1 BRCA1 UBD SUMO1 ESR1 KHSRP SRC RBL2 CCNB1 SMAD3 DPPA5 ARHGEF4 VCAM1 SQSTM1 PCBP1 EZR PCBP2 HNRNPK RBL1 SUMO2 FN1 EGFR
RAD23B GRB2 ITGA4 ELAVL1 VARS1

Gene list: Human papillomavirus type 26 early protein (gene: E7)
